Organism: Mus musculus
Source: MSigDB 2026.2.Mm, Mammalian Phenotype Ontology

Members (13):
- Bcar3 (breast cancer anti-estrogen resistance 3)
- Cryaa (crystallin, alpha A)
- Cryga (crystallin, gamma A)
- Cryge (crystallin, gamma E)
- Gja8 (gap junction protein, alpha 8)
- Hsf4 (heat shock transcription factor 4)
- Lim2 (lens intrinsic membrane protein 2)
- Nhs (NHS actin remodeling regulator)
- Pxdn (peroxidasin)
- Sparc (secreted acidic cysteine rich glycoprotein)
- Tbc1d20 (TBC1 domain family, member 20)
- Tdrd7 (tudor domain containing 7)
- Tgfa (transforming growth factor alpha)

Set: MP_RUPTURED_LENS_CAPSULE
a break or tear in the elastic, clear, membrane-like structure, that is outer most layer of the lens
Exact source: MP:0008841
